Organism: Sus scrofa
Source: Gene Ontology annotations
Aspect: biological process
Evidence codes: IBA biological aspect of ancestor; IEA electronic annotation; ISS sequence or structural similarity

Genes annotated directly (5):
- ANXA1 (annexin A1): involved in, IEA; ISS
- DRD1 (dopamine receptor D1): involved in, IBA; IEA
- GALR3 (galanin receptor 3): involved in, IEA
- OR10J5: involved in, IEA
- VIPR1 (vasoactive intestinal peptide receptor 1): involved in, IEA

Genes annotated directly: involved in, IBA (18):
CHRM1, CHRM2, CHRM3, CHRM4, CHRM5, DRD4, HRH2, HRH3, HTR1B, HTR1D, HTR1E, HTR1F, HTR2A, HTR2B, HTR2C, HTR6, HTR7, LOC100154782

Further genes annotated to more specific terms (1):
GPR3

GO term: G protein-coupled receptor signaling pathway, coupled to cyclic nucleotide second messenger
A G protein-coupled receptor signaling pathway in which the signal is transmitted via the activation or inhibition of a nucleotide cyclase activity and a subsequent change in the concentration of a cyclic nucleotide.
Identifier: GO:0007187
Synonyms: G protein signaling, coupled to cyclic nucleotide second messenger; G protein signalling, coupled to cyclic nucleotide second messenger; G-protein coupled receptor signaling pathway, coupled to cyclic nucleotide second messenger; G-protein signaling, coupled to cyclic nucleotide second messenger; G-protein signalling, coupled to cyclic nucleotide second messenger; GPCR signaling pathway via cyclic nucleotide second messenger
Parent terms: is a G protein-coupled receptor signaling pathway
Child terms with annotated genes: G protein-coupled receptor signaling pathway coupled to cGMP nucleotide second messenger (1)
